Organism: Mus musculus
Source: miEAA, miRWalk GO mature

microRNAs (2):
mmu-miR-362-5p, mmu-miR-223-3p

microRNA set: GO0033210 leptin mediated signaling pathway
